Disease: pontocerebellar hypoplasia
Species: Caenorhabditis elegans
Database: Alliance of Genome Resources disease annotations
Description: A neurodegenerative disease that is characterized by underdevelopment of the pons and cerebellum.
Identifier: DOID:0060264
Synonyms: congenital pontocerebellar hypoplasia; PCH; PONTONEOCEREBELLAR HYPOPLASIA
Parent terms: is a neurodegenerative disease; is a cerebellar disease
Child terms with annotated genes: pontocerebellar hypoplasia type 4 (1); pontocerebellar hypoplasia type 5 (1); pontocerebellar hypoplasia type 6 (1); pontocerebellar hypoplasia type 7 (1); pontocerebellar hypoplasia type 9 (1); pontocerebellar hypoplasia type 10 (1); neonatal lethal pontocerebellar hypoplasia, hypotonia, and respiratory insufficiency syndrome (1); pontocerebellar hypoplasia type 1 (6); pontocerebellar hypoplasia type 11 (1); pontocerebellar hypoplasia type 14 (1); pontocerebellar hypoplasia type 15 (2); pontocerebellar hypoplasia type 12 (1); pontocerebellar hypoplasia type 2 (5); pontocerebellar hypoplasia type 13 (1)
Evidence codes: IEA electronic annotation

Associated genes (3):
- clpf-1 (Clp1 C-terminal domain-containing protein;Protein clpf-1): implicated via orthology, IEA based on CLP1 (Sce)
- ampd-1 (AMP deaminase): implicated via orthology, IEA based on AMD1 (Sce)
- tbc-1 (TBC1 domain family member 23): implicated via orthology, IEA based on tbc1d23 (Dre)

Further genes annotated to more specific terms (19):
- atad-3 (ATPase family AAA domain-containing protein 3)
- cyn-12 (Peptidyl-prolyl cis-trans isomerase)
- exos-1 (Exosome complex component CSL4 homolog)
- exos-3 (Exosome complex component RRP40)
- exos-8 (Ribosomal RNA-processing protein 43)
- exos-9 (Exosome complex component RRP45)
- parn-2 (Target of EGR1 protein 1)
- prp-17 (Pre-mRNA-processing factor 17)
- rars-2 (putative arginine--tRNA ligase, mitochondrial)
- secs-1 (O-phosphoseryl-tRNA(Sec) selenium transferase)
- slc-25A46 (Solute carrier family 25 member 46)
- tsen-2 (tRNA-intron lyase)
- tsen-34 (tRNA-intron lyase;tRNA_int_endo domain-containing protein)
- tsen-54 (tRNA-splicing endonuclease subunit Sen54 N-terminal domain-containing protein)
- vps-51 (Vacuolar protein sorting-associated protein 51 homolog)
- vps-53 (Vacuolar protein sorting-associated protein 53 homolog)
- vrk-1 (Serine/threonine-protein kinase VRK1)
- Y54G2A.12 (WD_REPEATS_REGION domain-containing protein)
- Y65B4A.8 (Cytidyltransferase-like domain-containing protein)
